# phosphoglycerate mutase activity

Organism: Macaca mulatta
Source: Gene Ontology annotations
Aspect: molecular function
Evidence codes: IBA biological aspect of ancestor; IEA electronic annotation

Catalysis of the reaction: (2R)-2-phosphoglycerate = (2R)-3-phosphoglycerate.

Genes annotated directly (5):
- LOC714548 (phosphoglycerate mutase 1-like): enables, IBA; IEA
- LOC696959 (phosphoglycerate mutase 1): enables, IBA; IEA
- PGAM2 (phosphoglycerate mutase 2): enables, IBA; IEA
- BPGM (bisphosphoglycerate mutase): enables, IEA
- PGAM1 (phosphoglycerate mutase 1): enables, IEA

Identifier: GO:0004619
Synonyms: PGM
Parent terms: is a intramolecular phosphotransferase activity
